# RUNX2 24655370 ChIP-Seq MC3T3E1 Mouse Bone (part 2 of 2)

Organism: Mus musculus
Source: Enrichr library ChEA 2022
Set type: target genes near binding peaks of a transcription factor in ChIP experiments
Resource: https://maayanlab.cloud/chea3/

Genes, continued:
Gfod2, Slc15a4, Gipc1, Zfand4, Elmo2, Qsox2, Ccdc85c, Slc25a26, H2bc14, Lnx2, Inafm2, Cycs, Oma1, Nxn, Ugcg, Brk1, Rps16, Nudt6, Pkn1, Mdn1, Pum2, Mlxip, Cdkn1b, Rfng, Faxc,
Crnkl1, Whamm, Zik1, Ttc32, Abhd18, Agfg2, Calm1, Galnt10, Gapvd1, Eif3c, Tbcb, Hdac5, Tyms, Ksr1, Arf1, Rbm17, Vamp5, Trpc4ap, Faap100, Psmd13, Znhit6, Dhx33, Flnc, Stmn1, Dnm2,
Kif18b, Mkks, Layn, Usp42, Chid1, Tango6, Spc25, Bax, Med28, Cbr4, Cdc25b, Fam234b, Fam222b, Gle1, Bsdc1, C2cd3, Timm29, Evi5, Chchd3, Cit, Dhdds, Radil, Stim2, Yrdc, Prpf18, Kif9,
Tmem222, Zfpm1, Nfyc, Arhgdib, Samd4b, Gab1, Wdr1, Zwilch, Gsto1, Epn1, Fam50a, Flii, Pex2, Cplx3, Dusp3, Ubb, Ube2c, Eeig2, Psip1, Serbp1, Atp6v0b, Trim11, Pex5, Gpr158, Anp32b,
Tmed9, Smarca5, Pdpr, Ccdc34, Bcl2l11, Gtf2a2, Dbndd2, Psmc1, Tamm41, Med9, Ninl, Dync1li1, Hnrnpk, Rsad1, Sorbs2, Pdk4, Mepce, Strbp, Wdcp, Tes, Tollip, Cdc26, Ptbp2, Nr1d1, Tax1bp1,
Mxd4, H2bc21, Hdac11, Asb13, Psma7, Ubap2, Pstk, Fam168a, Scap, Rab5c, Klhl11, Dpy19l1, Aebp2, Gins3, Prdx3, Bbs2, Mcph1, Chchd7, Cd151, Fam219b, Prkag2, Lgals8, Engase, Fam133b, Tle3,
Gon7, Hmces, Atn1, Luc7l2, Tbce, Abhd12, Phyh, Sox5, Dlgap4, Gcsh, Rapsn, Vcp, Ino80, Mef2d, Slc35b3, Mrpl33, Atp13a2, Idh3g, Wls, Drc4, Nsd2, Micos10, Lix1l, Cdk5rap1, Nrbp1,
Clk3, Mapkbp1, Klf6, Smg6, Acox3, Selenow, Tom1l2, Eif1, Tbrg1, Gsdme, Nup214, Anxa2, Ptpn9, Kif1b, Rad18, Tspan4, Map3k14, C1rl, Rad54l, Cdc14a, Actr1a, Rab3a, B4galt5, Rars2, Igf1r,
Lrrc28, Igfbp4, Sf3b3, Tmem41b, Ppp1r15a, Hspa8, Tma16, Acads, Pop4, Pnisr, Slc12a6, Cyth3, Gpat4, Cep85, Vma21, Def8, Coq3, Lasp1, Ulk3, Capzb, Eri3, Luc7l3, Ap3s2, Srsf9, Zdhhc5,
Cnot12, Dhx32, Usp24, Klhl21, Arhgef12, Eif4g3, Nfx1, Erc1, Clec2d, Stx17, Snupn, Pdcl, Abtb2, Dnajc27, Slc35f6, Wsb1, Lsm14a, Aup1, Wipi1, Pcgf1, Rcn1, Ccn1, Dhcr7, Gmpr, Plekha8,
Hps4, Prkar1a, Tnfrsf1b, Pax6, Dph6, Kif3a, Mad2l1, Ccna2, H3c3, Pitrm1, Sigmar1, Pepd, Pank2, Rassf2, Sp3, Otud7b, Ints10, Mob1a, Cage1, Ndufa9, Nelfb, Exo5, Specc1, Ift25, Plk1,
Klhdc10, H2ac11, Mrs2, Taf3, Top2a, Pcgf2, Rexo2, Cdr2, Abhd13, Rbl2, Csnk1d, Pdap1, Plekhm1, Smurf1, Cat, Mmp28, Pex16, Prkci, Slc25a4, Ap4m1, Hps3, Rbsn, Ubp1, Ccdc71l, Kat7,
Emp3, Snapc3, Zfand2a, Scnn1g, Ccdc12, Slc30a9, Ankrd11, Rps27l, Larp1, Mrpl38, Dennd5a, Gng5, Taf5, Pygb, Hsph1, Lars2, Cpne2, Rfc2, Khdc4, Nsmce3, Emc4, Stxbp1, Tpd52l2, Simc1, Sema3c,
Fuz, Mbtps1, Dhodh, Macroh2a1, Tpk1, Hscb, Trim47, Rbms1, Mfsd1, Rp9, Fabp5, Mrpl45, Ptdss2, Rsbn1l, Cic, Rnf121, Rad51, Xrcc2, Papss1, Zc3hav1l, Cpt1c, Mfap3, Mettl9, Mrpl19, Napa, Tpm1,
Id1, Nfkb2, Cyb5b, Wwtr1, Sec16a, Bphl, Alg8, Ube3b, Hps6, Raver1, Grb14, Sclt1, Schip1, Rps6, Bcat1, Met, Kcmf1, Prx, Pxn, Anxa4, Ddah1, Pdcd11, Zscan20, Tacc3, Spen,
Bmper, Gng10, Tsen2, Jun, Cnbp, Fsd1l, Glcci1, Nod1, Taldo1, Setd2, Pmvk, Uqcrfs1, Pitx2, Lsm4, Fkbp9, Sox11, Stam, Ext2, Mllt10, Tmem39b, Zkscan1, Sorcs2, Emc1, Hgsnat, Nav2,
Foxk1, Hook2, Naa25, Acer3, Mindy2, Lrrfip2, Srsf2, Zfp90, Ahdc1, Etv3, Rnf141, Zfp36, Ccdc61, Ttc14, Snrnp27, Mtmr10, Cog6, Trib2, Zswim2, Gadd45a, Lancl2, Enkd1, H2bc9, Nucb1, Cmtm3, Lipt2,
Rabep1, H6pd, H3c1, H2ac6, Usp2, Sqor, Rpia, Ptp4a2, Clspn, Nufip2, Lrp4, Alkbh6, Naxe, Gnpat, Lrriq3, Syf2, Pdia3, Pkig, Lyar, Ddx52, Psmd14, Elmod2, Add1, Srebf1, Bola3, Rbm38,
Tk1, Zcchc14, Slc16a1, Ldb1, Snx33, Fbrsl1, Sbno1, Immt, Dcaf12, Srd5a3, Thumpd1, Smad5, Acad10, Slc25a22, Eif3b, Gmnn, Abraxas1, Sec62, Ankfy1, Tnfrsf1a, Ccdc86, Cmtr2, Stn1, Hrh3, Sdc4,
Dnajc25, Invs, Cobll1, Mtx1, Ttf2, Map9, Cotl1, Plrg1, Eftud2, Sec13, Etfdh, Syngr2, Vrk3, Coxfa4, Dyrk1b, Ogfod2, Mtif3, Fbxo21, Adgra3, Tardbp, Ctu2, Ywhab, Rsrp1, Gatad2b, Etfbkmt,
Sbk1, Plekha2, Wipf1, Asxl1, Ino80b, Dnaja1, Plod1, Arl6ip1, Taf10, Sntb2, Tra2a, Neil1, Prkg2, Rbm15, Tusc3, Smim7, Lrrk1, Clmp, Tbc1d13, Mien1, Slc2a1, Guk1, Zw10, Sdhaf1, Zmym6,
Ostc, Krtcap2, Taok1, Rprd2, Ccdc91, Zbtb44, Usb1, Tyk2, Xpc, Zc3h8, Arih1, Zfp82, Svbp, Aurka, Smg5, Scrn1, Kif2c, Ndrg3, Cdk14, Cfap97, Ldlr, Ptpn11, Fam98b, Etfa, Nudt9,
Foxj3, Pgm2, Myl9, Rexo4, Abce1, Dhrs7b, Clic4, Dclre1a, Ube2j2, Ccz1, Pwwp2b, Irak1, Pdcd2l, Plaa, Dglucy, Acadvl, P2rx4, Rps15a, Commd3, Myo1h, Gchfr, St7, Arrdc4, Ap2s1, Osbpl2,
Spg7, H4c11, Tlr2, Pde7a, Abhd1, Cntrl, Mertk, Gan, Insc, Mrpl23, Gapdh, Nup133, Eif4g2, Myadm, Nfatc3, Mrpl55, Rab4b, Lsm14b, Cfdp1, Aktip, Wdr5, Napepld, Plekhm2, Nxt1, Shq1,
Fmn1, Alg6, Ttc21b, Bpgm, Gtf2h1, Cbx8, Dzank1, Itgb1bp1, Fam149a, Cln6, Mtx2, Zbtb5, Uevld, Plcxd1, Ttll11, Zmynd11, Dnajc5, Cep112, Kif3c, Nt5m, Lgals3bp, Hexa, Dcaf10, Rab14, Pmp22,
Pygo2, Aldh2, Slc18a1, Aff1, Cnep1r1, Map2k7, Trnp1, Tacc2, Cad, Pitpnb, Ddx20, Slc37a4, Ctu1, Jam3, Tmem69, Vma12, Ptpn23, Cplx2, Spag4, Nipsnap2, Atp10a, Ulk2, Dnttip2, Osbpl3, Lsm5,
Pla2g4b, Uba6, Tbc1d7, Polr2a, Cav2, Selenoi, Stk39, Atp2a2, Slc25a13, Cmc1, C1qbp, Csde1, Serpinb9, Cwc25, Fbn1, Abhd2, Psmd5, Foxn3, Tspan3, Znhit3, Sesn2, Daglb, Rbm19, Rnf11, Hrh1,
Acap3, Gpr146, Thap1, Klhl17, Cebpb, Arfgap1, Skap2, Tent5b, Lcmt1, Shcbp1, Zeb2, Acvr2a, Dhrs3, Endov, Orai1, Otud3, Nmd3, Mrps15, Nsun5, Fmc1, Fus, Epo, Chd9, Rpn1, Samtor,
Ptpn3, Gprin3, Git2, Myo9b, Magi1, Atp6v0a2, Dctn6, Ahcyl2, Mrgpre, Wdr73, Cavin3, Acbd5, Ldah, Sdf2, Cnn3, Snrnp70, Nup88, Slc35d1, Dhx40, Zbtb6, Ufm1, Tspan11, Tor1b, Pgs1, Asb7,
Map1s, Rad51c, Crtc2, Vgll4, Cdc7, Eif3g, Dido1, Trip6, Spr, Strip2, Pus7, Rer1, Preb, Uckl1, Fbxw2, Them4, Trub2, Fbxo25, Ptrh2, Usp45, Snrpd2, Eefsec, Slc4a1ap, Txndc17, Egln2,
Sspn, Ift172, Cryz, Rabggtb, Naxd, Dnajc1, Rpl10, Tpra1, Surf1, Pxmp4, Pmpcb, Fadd, Prpf31, Arrdc2, Abca5, Dguok, Paxx, Sipa1l3, Prag1, Ndufaf8, Tmem268, Dnajc8, Zc3h12b, Nop56, Rtkn,
Agk, Rad51ap1, Rnf4, Phactr4, Gjc2, Pitpna, Mcm8, Snrk, Gins1, Gdi2, Eif2ak4, Cdkl2, Megf8, H2ac12, Get4, Ctbp1, Pacs2, Mga, Tmem168, Kdm7a, Cped1, Tgfbr3, Dnaja2, Herc6, Tcaim,
Bmf, Ipo8, Lrrc47, Camk2d, Agap3, Nek1, Nsd1, Tubgcp4, Arhgef10, Traf2, Cmtm6, Stat3, Prdm10, Dbf4, Tigd2, Dlat, Pkd2, M6pr, Ecpas, Uimc1, Asb6, Crtc3, Net1, Cfap20, Baiap2,
Naa35, Tmem214, Inpp5k, Haus6, Psme3, Slc9a8, Atxn1, Smpd3, Ccnq, Lsm1, Lamtor4, Sez6, Slc46a1, Bahcc1, Slc2a6, Uspl1, Thbs1, Stk32c, Arhgef10l, Ptbp3, Jtb, Gdap2, Tpi1, Zfhx4, Sod3,
Afap1l2, Slc22a4, Smc2, Cald1, Twist1, Cnot1, Tmem205, Ehmt1, Rps9, Gga3, Pld2, Trrap, Zpr1, Ppp1r12c, Nelfa, Gnao1, Ints4, Cdkl3, Rps19, Ptgfr, Bet1, Il17ra, Qtman, Ppfibp1, Raf1,
Fbxo17, Tnpo3, Tmem192, Upf3a, Ubl3, Wdfy3, Metrnl, Nanp, Ctbs, Arhgap35, Mcts2, Rdx, Sdhaf3, Ccnc, Hspa4, Gale, Gclm, Rabep2, Csnk1g1, Fyco1, Rufy3, Tbc1d20, Ciart, Vav2, Kat6a, Mrps26,
Zfp69, Taf5l, Svep1, Itgb3, Syne3, Man1c1, Pgam5, Smarca4, Nfu1, Eif5a, Mgp, Camkk1, Prkcsh, Gins4, Gsap, Dld, Fam204a, Cryab, Ak8, St3gal5, Nfrkb, Atp6ap1, Cbll1, Chd4, Endog,
Phf21a, Tomm20, Auh, Ubfd1, St3gal2, Chd1l, Plekha1, Rab4a, Zmym1, Mrrf, Lpcat4, Nip7, Ppp1r35, Acad9, Psmd12, Far1, Galnt11, Aqp1, Depdc5, Bhlhe40, Cwc22, Gtf3c1, Grb2, Osgin2, Hbp1,
Impa1, Ube2z, Timp2, Gpr155, Dcun1d3, Syk, Zxdc, Ptpra, Adpgk, Ubl5, Nans, Hykk, Slc25a11, H2ac20, Prpf8, Ptprj, Btf3l4, Itgav, Coa3, Tchp, Rph3a, Blcap, Elovl1, Mrpl15, Polr2m,
Esyt2, Gtf2ird2, Ints3, Ppp2cb, Dusp14, Aplp2, Ptch1, Tmem88, Lsm6, Wdtc1, Ptgs1, Slc33a1, Adh5, Cpe, Mcur1, Spsb2, Ndufa5, Swap70, Eogt, Psma5, Fam20c, Ric8a, Atxn7l2, Terf2, Mov10,
Tmem150a, Wdr35, Ntn1, Fbxo3, Commd7, Eid1, Sox6, Wrnip1, Ppp1r13l, Tmem119, Clta, Hnrnpd, Gatb, Tmem230, Pkm, Spty2d1, Large1, Tk2, Wars2, Arhgap1, Eif6, Gon4l, Adipor2, Mvb12b, Slc6a6,
Sfrp2, Katnbl1, Cyld, Rab11a, Zkscan5, Aven, Pde4b, Prpf40a, Frg1, Snrnp35, Rpl19, Snx1, Kif3b, Amn1, Elf2, Acaca, Stxbp3, Ccndbp1, Slc43a3, Golga7, Mfge8, Wbp2, Sfr1, Plcb1, Rnf19b,
Dclk1, Cp, G3bp2, Nop16, Itga8, Hsbp1, Vps33a, Mtcl2, Upf1, Suclg1, Heatr6, Map7d1, Rusc2, Ubox5, Maml3, Nol7, Tsku, Pcid2, Numa1, Snx7, Trmt61a, Thrap3, Rpl38, Pimreg, Psmc3,
Ndrg4, Ung, Chchd2l2, Vps37d, Smad6, Abcb10, Slc26a7, Zkscan8, Spg11, Dhps, Cd82, Mthfr, Apobec1, Epdr1, Sumf1, Fam120aos, Eps8, Arfgap2, Pkn2, Shpk, Ints11, Mrpl48, Tecpr2, Orc6, Dennd4c,
Lin54, Notch2, Bicd2, Cdk11b, Ndufc2, Tgs1, Pigg, Asah1, Tmem60, Dcun1d2, Rcc1l, Set, Cdca3, Syde2, Fhdc1, Prkacb, B4galt2, Diablo, Nup85, Gmps, Rfx1, Ankrd50, Cenpx, Clock, Stau1,
Cenpu, Eif3m, Tanc1, Slc22a15, Pld3, Zswim7, Eeig1, Cct3, Trmt44, Ppp6r1, Eps15, Rasgef1b, Rpl18a, Fbxl15, Tasor2, Lamtor5, Ndufaf6, Pus1, Osbpl5, Lrif1, Mkrn1, Tead4, Denr, Lsm8, Epn2,
Dhx37, Armc10, Scand1, Unk, Tmem135, Psma1, Prnp, Crbn, Chst12, Tmppe, Khdrbs1, Gipc2, Tbx3, Polr2b, Usp39, Plekha3, Wnt9a, Rab28, Prmt3, Utp11, Aasdh, Cd9, Thbd, Man2a2, Hnrnpdl,
Gemin4, Bcar3, Fzd1, Slc4a11, Tubb4b, Fam228b, Rab43, Senp3, Kctd15, Hibadh, Mlec, Gtpbp3, Pgpep1, Polb, Thnsl1, Gnai3, Map2k1, Nap1l4, Rfxap, Mtss2, Caprin1, Nsmf, Golga4, Rundc1, Ubtf,
Sh2b1, Prcp, Rabac1, Gatd1, Gtf2e2, Elmod3, Ing2, Ccng2, Rmdn3, Pik3r3, Tubb2a, Plxdc2, Lgmn, Cdk6, Nfib, Gpn3, Sass6, Sugp2, Pld1, Gins2, Bloc1s6, Dnajc7, Msx1, Ncoa3, Ywhag,
Ube2v1, Ralgapb, Igfbp7, Fam8a1, Usp33, Pebp1, Higd1a, Map4k1, Gkap1, H3c11, Cox18, Chchd4, Wwox, Nhlrc3, Tpm2, Fbxl20, Iscu, Mtor, Rragc, Pts, Cnot10, Tufm, Lrwd1, Stard7, Eif5,
Casp8ap2, Ssr3, Spin4, Rps6ka5, Ficd, Szt2, Commd2, Zer1, Snd1, Rnd3, Ncoa5, Pacrgl, Rcc2, Acsf3, Dicer1, Zyg11b, Impdh1, Flt1, Isy1, Lrrc40, Tnfaip6, Cyfip1, Kdm4a, Tlk2, Lztfl1,
Insr, Slc38a10, Mtf1, Chsy1, Pfkp, Cdt1, Tpst2, Cntln, Micu3, Dpp7, Sco1, Tjp1, Nsmce1, Pigk, Trmo, Vdac3, Ruvbl1, Dph2, Thoc3, Oat, S1pr2, Rmdn1, Ttll13, Rnf216, Bcl7c,
Pard3, Iqce, Nt5c2, Cbfa2t2, Mpv17, Nectin2, Ctnnd1, Kcnh6, Cbx1, Mtmr4, Cc2d1a, Sh3pxd2a, Usp22, Ctsd, Mast2, Sp2, Arl4d, Ufsp1, Trim24, Plekha5, Gpat3, Lrrc8c, Tacc1, Cables2, Tnip1,
Ccdc148, Bcap29, Srrm3, Wdr20, Ninj1, Tnfaip1, S100a4, Tmem158, Nob1, Qser1, Rint1, Banp, Klhl25, Herpud2, Pdf, Mical2, Hyou1, Tmem243, Kidins220, Efna4, Agl, Mtpn, Rpl13, Pef1, Mrps17,
Ubxn8, Rfwd3, Tanc2, Entpd6, Tdp1, Aarsd1, Oser1, Psph, Ccdc62, Rps5, Lpin1, Dpagt1, Fcgrt, Shroom1, Parp11, Lamtor3, Wrn, Ptrh1, Ssbp1, Cdk5r1, Elavl1, Ost4, Atad5, Stx1a, Fdxacb1,
Ets1, Heatr3, Dctd, Wwp2, Sh2b3, Clvs1, Jmjd6, Medag, Flcn, Scp2, Dnmt3a, Spc24, Prcc, Cep152, Ddb2, Epb41l1, Nop2, Tnfaip2, Qdpr, Tmem165, Narf, Tmem97, Nfe2l2, Hmgcl, Eif4e3,
Trpv2, Myo9a, Ier5l, Myorg, Inca1, Lrba, Sec31a, Capns1, Ppm1d, Gmds, Rpl6, Wdr45b, Ddx31, Ccnl1, Gramd1a, Tle1, Ttbk2, Pdrg1, Gadd45g, Braf, Ap4e1, Ccdc171, Ilf2, Ssna1, Gprc5a,
Chst15, Ogn, Nox4, Kctd13, Traf6, Irx5, Adar, Resf1, Shox2, Vps37b, Xylt2, Dpp8, Trmt10a, Aldh4a1, Hdhd5, Wfs1, Fbxl5, Alad, Rpusd3, Eif4a3, Stt3b, Pop7, Espn, Dact3, Med18,
Strada, Pip4k2a, Ube2m, Rpl4, Chmp4b, Htra1, Usp8, Serpine1, Smad1, Slc27a4, Pth1r, Mtmr14, Nek8, Efcab14, Vsig10, Srgap3, Cox5a, Mxra7, Dnajc30, Thap6, Acly, Gtf2b, Sema4b, Atxn7l3, Srsf1,
Rraga, Anxa3, Nfe2l1, Nrf1, Siva1, Mrps2, Dync1li2, Htt, Ints2, Fam76b, Dkc1, Spata2l, Kpna6, Pnpla6, Atp10d, Stx2, Gpatch8, Cenpo, Ttc13, Atp11b, Upf2, Cant1, Tmem209, Pex11b, Fanca, Tmub1,
Gzf1, Abt1, Hipk2, Plekho2, Rnf115, Pomt1, Lsm12, Irf1, Odc1, Runx1t1, Nudt1, Efl1, Mrfap1, Chst14, Phf12, Tti2, Atad3a, E2f1, Med31, Kmt5c, Map3k20, Uba2, Anapc1, Jagn1, Smu1,
Ppp5c, Aurkb, Trip11, Fam53a, Pde4a, Ptges2, Alg11, Nsrp1, Ugdh, Dnajc24, Slc75a1, Stoml2, Cep41, Lamtor1, Ogfr, Tpcn1, Tubgcp3, Pafah2, Grem1, Brca2, Slc25a12, Cyth1, Lgr4, Zmat3, Cdc42se2,
Calr, Celf6, Inf2, Utp6, Mta1, Aimp1, Kxd1, Fbl, Aldh3a1, Rest, Itprip, Ufsp2, Rprm, Ubr3, Ppp4r2, Mrps28, Mrps35, Tenm4, Aatf, Ankrd40, Vapb, Ddi2, Efcab7, Fam3c, Ndufa8, Cenpb,
Tnpo2, Pds5b, Yipf1, Med17, Lpcat3, Coq7, Hat1, Mtmr2, Stard13, Sapcd2, Sfxn5, Mllt11, Snx27, Evc, Dhx36, Phf14, Fam221b, Scarb2, Oaf, P3h3, Slc25a51, Pbx3, Phf23, Hoxa3, Mob3b,
Psmd9, Ubl7, Phc3, Tmed2, Gse1, Cap1, Las1l, Arglu1, Ube2j1, Sdc1, Pex14, Ldlrad3, Rabgap1, Lgals9, Lcorl, Prss23, Plscr3, Actg1, Elp1, Irf2bp1, Tmem218, Lrrcc1, Tox, Rpl13a, Eno4,
Taf1c, Gprc5c, Ndufaf1, Vhl, Nsfl1c, Mypop, Fbxl18, Laptm4a, Ssrp1, Cops2, Plxnd1, Slc35b1, Mrpl51, Txnl4b, Chac1, Mmp16, Neurl4, Nudt5, Brf2, N4bp2l2, Mms22l, Prmt1, Dcp1b, Arl14ep, Ccdc110,
Ptpdc1, Ttc28, Fancg, Tut4, Wdr91, Fdps, Kbtbd2, Hnrnpr, Nol6, Lin7c, Trappc5, Rai1, Manbal, Ppp2ca, Smg9, Prkar2b, Actr5, Rbm45, Dhx8, Dtwd1, Pigs, Smim10l1, Mob1b, Nle1, Emx2,
Bcl2l1, Trim27, Bloc1s4, Me3, Dvl2, Dclk2, Tsnaxip1, Nup35, St6galnac6, Mob2, Asns, Cog1, Wdr76, Clasp2, Madd, Anapc5, Trak1, Stambp, Fbxw7, Cog2, Creb3l2, Tgfbr2, Ythdc1, Lrrc61, Sec23ip,
C2cd5, Enho, Bcl9l, Ubr4, Crcp, Tmem203, Fis1, Capza1, Dlx2, Ndufb2, Fndc7, Prr5l, Usp6nl, Zbtb43, Nagk, Zscan22, Tead1, Gak, Vps4a, Azin2, Zfx, Exosc7, Ipo13, Pigt, Map3k7,
Ep400, Nasp, Surf6, Rgs19, Nub1, Timcc, Il18, Nol11, Dnm1, Etnk1, Per1, Ankrd13c, Usp31, Metap1d, Tmem126b, Dph7, Nptn, Nostrin, Cirsr, Nlk, Gnas, Abhd5, Dennd1a, Dnajb6, Dnajc11,
Bcar1, Pdhx, Ubald2, Sys1, Nfatc2ip, Bmi1, Aurkaip1, Galnt7, Sec23b, Golga5, Psmd11, Rpp25l, Klhl7, Bola1, Clec11a, Cops7a, Thap11, Nup205, Rps11, Dhrs11, Cd302, Tmem219, Tlcd1, Smim12, Raly,
Taok2, Rpl21, Alox12, Focad, Alkbh2, Psmd8, Ift46, Tctn1, Por, Deaf1, Maea, Fcsk, Wdr11, Rnaseh1, Rabl6, Capg, Kras, Rhob, H4c9, Uso1, Gys1, Sdad1, Pole4, Cep250, Idua,
Antxr1, Atp6v1e1, Sirpa, Sack1d, Fndc4, Hs2st1, Piezo1, Slc25a35, Cops4, Irs2, Sgf29, Ssr2, Edc4, Faah, Slc31a1, Itpripl1, Leprot, Epc2, Mtcp1, Wipi2, Spop, Rhpn2, Tsc1, Pip5k1a, Adora2b,
Lrig1, Nr4a3, Fam131b, Mylk3, Tbl2, Meis2, Smyd5, Klhl15, Polr3e, Tulp3, Naaa, Inip, Snx5, Gpsm2, H4c1, Arl2bp, Notch1, Rhou, Unc5c, Smim14, Rnf187, Recql, Gaa, Ppm1k, Cog5,
Iqsec1, Slc31a2, Pter, Ccdc126, Derl2, Gcdh, Armc1, Rbmxl1, Gpr137b, Mef2a, Ophn1, Rtel1, Coq2, Peak1, Grwd1, Zbtb10, Ythdf3, Il7, Hk2, Mrpl58, Sfxn1, Fam220a, Aplf, Adra1d, Oscp1,
Tmem11, Nktr, Eif2ak3, Adck2, Gjc1, Dut, Fscn1, Rrm1, Sik2, Ptpn22, Pmepa1, Pgghg, Arnt, Arrb2, Fubp1, Cntrob, Brip1, Mrps31, Rad23b, Hltf, Ccnl2, Ddost, Zc3h18, Prpf4b, Fkbp4,
Tnrc6a, Rfx5, Asf1b, Insig1, Med22, Prkaca, Klf11, Ifitm2, Tmed1, Gnb1, Letm2, H2ac8, Slc25a39, Abhd11, Pold3, Eif2ak1, Smarcd3, Hnrnpa0, Nfil3, Cds2, Cebpa, Nlrx1, Col5a1, Ggnbp2, Use1,
Col5a3, Kif18a, Bub1b, Pex26, Spp1, Iqck, Gosr2, Pdk1, Dcun1d4, Ivd, S100a6, Topors, Mmachc, Dnajb5, Wfdc3, Mad1l1, Camsap1, Tesk1, Clk2, Ociad1, Atf7ip, Trim44, Npepl1, Igdcc4, Pomk,
Kptn, Plod3, Ehd2, Psmd3, Rbm28, Kif16b, Wnk1, Asph, Tmem35b, Btbd19, Rad50, Mettl5, Plcb4, Ywhae, Shld1, Sptan1, Sepsecs, Rbm33, Rbm42, Urm1, Prdx1, Trim3, Adam17, Synrg, Rnf111,
Ttpal, Pnrc2, Btbd3, Rps27, Crls1, Ogg1, Rmnd5a, Trim16, Cfap57, Mknk1, Med1, H3c13, Gss, Pik3c2a, Trappc3, Pdlim5, Ncapg, Xkr5, Slc38a12, Tmem50a, Glmn, Smg8, Taco1, Slain2, Ahr,
Slc37a3, Pkia, Sinhcaf, Gli3, Cisd2, Gprc5b, Clns1a, Sipa1l2, Maged1, Mlh1, Tbc1d1, Ddx55, Mrpl17, Nsd3, Aagab, Foxm1, Smarcad1, Ocel1, Fbxl14, Ccl2, Mxd3, Ptx3, Meak7, Knl1, Brf1,
Limd2, Park7, Mok, Blmh, Snrpg, Myo19, Dnajb1, Ddx27, Cep44, Dsn1, Med19, Sfpq, Pprc1, Ddx3x, Trim59, Atpaf2, Guf1, Gfra1, Rplp2, Fkbp1a, Phf13, Pex12, Psmf1, Ciao2b, Arhgef2,
Rpl11, Dysf, Atp6v1f, Ralgapa2, Camk1, Cd276, Wdsub1, Coro1c, Rpap1, Cyb5rl, Ntpcr, Azi2, Crot, Dok4, Timm8b, Rsu1, Pcgf6, Gpsm1, Rplp0, Prune1, Sh3bgrl3, Nfat5, Slc35b4, Hmgb2, Plb1,
Fam171b, Armh3, Ypel2, Rab6a, Ncor2, Larp7, Slc5a6, Mier1, Szrd1, Arhgap33, Dipk1a, Kat2a, Psmb4, Nudt17, Dck, Dync1i2, Pcgf3, Nrarp, Mrpl9, Ube2b, Cux1, Parp12, Cdc37, Tatdn2, Ell,
Pdcd5, Zswim1, Gfpt1, Usp30, Tmem33, Anxa5, Cachd1, Mib2, Uvssa, Nfkb1, Psmc5, Arhgef7, Trafd1, Optn, Fbln5, Sik3, Avl9, Atoh8, Arl6ip4, Smarce1, Ggh, Dek, Dixdc1, Prr14, Mtg1,
Tmem240, Ube4a, Acot8, Rundc3a, Mif4gd, Hspa4l, Cemip, Rfc5, Hspa5, Map2k4, Kpna2, Id3, Ncs1, Cry2, Kctd11, Chpf2, Hccs, Gtpbp6, Eif4ebp1, Gtf3c2, Nipsnap3b, Trnau1ap, Bub3, Slc26a11, Pdia4,
Ccdc43, Mprip, Dclre1c, Ubxn2a, Gne, Tars2, Pcmtd2, Atrnl1, Emsy, Pfn2, Rnf135, Setd7, Ccne2, Eya3, Hsd17b12, Sestd1, Ino80e, Tada2b, Abcd3, Prr7, Klf13, Aph1b, Srsf10, Naa20, Zmynd19,
Klhdc4, Tigar, Bhlhe41, Mpv17l2, Dr1, Nme1, Kdm5a, Golim4, Rnf181, Cpeb2

Study: PMID:24655370
